p-MPPI
Homo sapiens, DSigDB

Evidence: ChEMBL activity

Targets (4):
- EHMT2 (euchromatic histone lysine methyltransferase 2): Potency 21192.3 nM
- NFE2L2 (NFE2 like bZIP transcription factor 2): Potency 14581.0 nM
- CYP2D6 (cytochrome P450 family 2 subfamily D member 6 (gene/pseudogene)): Potency 3981.1 nM
- DRD1 (dopamine receptor D1): Potency 5623.4 nM
